Organism: Rattus norvegicus
Source: miEAA, NPInter mature

microRNAs (1):
rno-miR-143-3p

microRNA set: circDLGAP4
